# FOXJ1 (forkhead box J1)

Organism: Homo sapiens
Source: ChEA3 tissue library, cervix
Content: genes co-expressed with the factor in samples of this tissue

Co-expressed genes (300):
HABP2 ZNF683 RP11-638L3.4 DNAJB5P1 RNF5P1 RP11-788M5.3 MYADML CT45A9 KRT18P36 OR2A2 CT45A8 BCLAF1P2 ATP5MC2P4 RPSAP6 HMGN1P16 GAPDHP68 CBX3P9 RP1-203P18.1 PDILT HMGB3P24 TRIM67 RP11-1021N1.1 IRX2 HTATSF1P1 RP11-350G24.2
ZNF385D RP11-820K3.2 F8A2 RP5-928E24.4 RP11-475E11.9 MTX1LP GNRHR2P1 AC091493.1 SIX3 CTD-2062F14.2 ADRB1 RPL7AP66 CD3G ASPRV1 PAK5 RPS3AP46 RPS2P45 GLDN AC005086.2 LRRC4C GCM1 GLRA1 GRIA4 SLC26A4 MYO3B
TBR1 AC008686.1 GNG3 LLNLF-187D8.1 CTD-2521M24.13 ZNF792 TPI1P1 CELF5 SERAC1 PPIL6 SPATA4 AC083899.1 OPRK1 USF1 ADAM5 USP27X ABC13-48559800H2.1 ITGAD ENPP1 NIFKP4 SHROOM1 GDF5 KLK2 ZNF66 DCLRE1C
KLHDC1 SLC25A48 NUDT4B NUDT4P2 ARHGAP44 CACNA1E RP11-266L9.1 UBTFL11 CALHM1 GPM6B DOK2 RP11-325O24.5 SYCE1L ADAMTS18 KCNMB4 ANKRD13D EMCN SHANK1 FKBP9P1 FBXL17 CDKL1 IPO8P1 PAX5 CPEB1 MIGA1
ELAVL3 RP11-29H23.5 RP4-569D19.5 ABC7-42418200C9.1 NOVA1 MIR9-1HG BTBD7P1 IL1RAPL1 GPR35 TCEANC MED15P9 NKX3-1 PSG2 ZNF333 RND2 RP11-717K11.2 KLK7 ZNF284 ITPRIPL1 POU2F3 MS4A10 KLHL30 AMER3 AC002310.17 RP11-362F19.2
CACNA1D GNPTAB PPARA CCL26 MS4A4E ICA1L PPIAL4G ZNF286B KCNT1 HNF1B AFMID SLC22A2 FAM234B MEMO1 PMF1-BGLAP CTD-2165H16.3 RP11-154D6.2 NOVA2 LRRC19 FAM124A RP11-483G21.3 HMGN1P14 DPP6 LYPD4 PDE11A
CDH7 AC013470.6 LRRC37A CTD-3105H18.18 LMO3 ZNF483 FAM76A FOXB1 RAB12 NEUROD1 ANKS4B AC074141.3 CT55 SYCP3 GPLD1 PIGX RHD AC004386.4 TSPOAP1 AC000367.1 RND1 DPF3 BAG4 ZSWIM1 STK31
FAM110D RP11-288C17.1 RIPPLY3 SARDH RP11-349N19.2 RP1-34L19.1 KBTBD7 CDH4 MUC17 DAPL1 PRR15L POPDC2 SRGAP2B MOGAT3 CEBPZOS RIMKLBP1 KB-1980E6.2 ASGR1 CACNA1A RP11-24B13.2 BROX CNGB1 SLC35G5 ZC2HC1C CTC1
RP5-994D16.11 FOXP2 ZSCAN4 U2AF1L4 DNAH2 FAM27E3 DAW1 ZNF514 ATP8A2 SPMIP5 SLC36A3 LIN52 KLHL34 RP11-451G4.2 RP11-345J4.3 MAST3 MSX1 GBP1P1 SFI1 SCUBE1 C9orf78 FAM149A ODAD3 CELF4 WBP2NL
CCNDBP1 RNF122 SHOX SH3GL3 ZNF570 CNDP1 TNNC1 NTNG2 EMX2 SLC60A2P1 METTL16 ZBTB20 FGF8 CH507-9B2.1 ADCY9 ZNF578 ZNF688 CFAP157 RP11-628J14.1 BTN3A2 RP11-484L7.1 DOK7 HNF4A CNR2 PCNX2
PPM1N SUMO4 VAMP2 TIPE1 SCRG1 DHRS1 OR8B7P ANK3 SLITRK4 ERBB3 MIXL1 TRIM72 MDGA2 CDC42SE1 CCNC TTLL5 COMP FILIP1 SLC25A42 RBM43 TLK1 SLC15A1 DCAKD CRPPA SLC18A1
TRPM8 TFAP4 GSDMA GSG1L SAMD12 TLCD2 EIF4BP7 RNASEH1 RBFOX3 PCDHGB6 FAM184B AC006509.7 SLC41A2 ALG14 PRCP AP1M1 SLC4A1 ICAM2 NEK5 BPNT1 RBM20 RP11-354K4.1 ELOVL6 RSPH10B2 EFR3B
